Disease: Fungal Keratitis
Species: Homo sapiens
Database: Rat Genome Database disease ontology annotations
Description: Fungal infection of the cornea which can follow from an injury or from wearing contact lenses. It usually develops very quickly, and if left untreated, can cause blindness.
Identifier: DOID:9004055
Synonyms: fungal infection of cornea; keratomycosis; mycotic keratitis
Parent terms: is a keratitis; is a Fungal Eye Infections
Evidence codes: IEP expression pattern; ISO sequence orthology

Genes annotated directly (5):
- TLR4 (toll like receptor 4): ISO PMID:20617171
- CRLF2 (cytokine receptor like factor 2): treatment, ISO PMID:38593508
- TSLP (thymic stromal lymphopoietin): disease progression, ISO PMID:29550278; ISO PMID:30853520 | treatment, ISO PMID:38593508
- CLEC7A (C-type lectin domain containing 7A): ISO PMID:26963514 | treatment, ISO PMID:26963514
- TREM1 (triggering receptor expressed on myeloid cells 1): IEP PMID:26963514; ISO PMID:26963514 | treatment, ISO PMID:26963514
